microRNA: hsa-miR-149-5p
Species: Homo sapiens
Database: DIANA-TarBase v9

Targets supported by CLASH (15):
CENPB, CNOT11, EEF1B2, EIF3C, MT-CO1, OSBPL8, PITX1, POLD3, PSMD8, RPL15, RPLP0, SNRNP200, TKT, ZNF346, ZNF621

Targets supported by CLASH, HITS-CLIP (2):
- E2F3 (E2F transcription factor 3)
- IFI30 (IFI30 lysosomal thiol reductase)

Targets supported by CLASH, PAR-CLIP (8):
ACLY ATP5F1A SELENON SKI ILF2 ANKRD11 SMC1A GAPDH

Targets supported by CLASH, PAR-CLIP, qCLASH (2):
DDIT4, YWHAE

Targets supported by CLASH, qCLASH (1):
EIF4B

Targets supported by Chimeric fragments (2):
GARS1 SCRN3

Targets supported by Chimeric fragments, HITS-CLIP (1):
PSMD2

Targets supported by Chimeric fragments, PAR-CLIP (2):
- AHSA1 (activator of HSP90 ATPase activity 1)
- KRR1 (KRR1 small subunit processome component)

Targets supported by HITS-CLIP (214):
AAK1, ABCA1, ABCA3, ABLIM3, ADAM22, ADAMTS4, ADIPOR2, AFTPH, AKAP6, AKNA, ANAPC4, ANGEL1, ANGEL2, ANKS1A, AP3M2, APBA2, ARGLU1, ARNT2, ARPC1A, ATF4, ATP11A, ATP11B, ATP6V1C1, ATRX, BABAM2,
BCL6, BMP2K, BTBD3, BTBD8, C1orf115, C1QL3, CA11, CAMTA1, CCN3, CCNI, CD2BP2, CDH18, CDK5RAP2, CDON, CHD5, CLASP1, CNBP, CNTN1, COL4A1, CRIM1, CSMD2, CTSF, CYP7B1, DCHS2, DDIT3,
DOCK10, DTNA, DYNLT1, ECM1, EEF1D, EHMT2, EIF4G3, ENSG00000250349, ENSG00000258461, ENSG00000261147, ENSG00000268173, ENSG00000283189, ENSG00000283761, ENSG00000284292, ENSG00000285245, ENSG00000287908, ENSG00000288721, ENSG00000289720, ENSG00000291314, ERMARD, FAM168A, FAT4, FKBP8, FOXO4, FRY,
G6PD, GATB, GCC2, GEMIN8, GJD2, GNAQ, GRN, GSR, GTF3C1, HCLS1, HHIP, HIVEP1, HMOX2, HSPBP1, HTT, ICAM5, IDH2, IGF2R, ITCH, KIRREL3, KLHL12, LACTB, LIN9, LONRF1, LURAP1L,
LYST, M6PR, MARCHF1, MEN1, MNAT1, MRPS22, MTMR4, MTURN, MYL12B, MYO5B, N4BP2, NAV1, NCAM1, NEFM, NEMF, NFASC, NICN1, NIPSNAP1, NOCT, NPAT, NRXN3, NSMAF, NSMCE3, NT5DC1, OGFOD1,
OGT, OPA1, OTUD6B, PCDHGA9, PDCD11, PDIA4, PDZD2, PEA15, PER2, PGAM5, PHLDB1, PIK3R4, PLS3, PLXNA2, PLXNB2, PMPCB, PMVK, POLRMT, PRDX5, PRKG2, PTK2B, PTPN4, PTPRT, PYGB, RALGDS,
RCOR3, RFT1, RNF13, RNF214, RPIA, RPL34, RPS6KB1, SCN3A, SERPINE1, SH3BP5, SH3GL2, SLC6A7, SLC71A1, SLC7A8, SLF2, SMYD4, SNCB, SNX4, SORBS1, SOX11, SP4, SPTLC2, ST8SIA3, STAMBP, SYNE1,
SYNGAP1, SYT2, SYT5, SZT2, TAF3, TCAF1, TCEAL1, TCEAL9, TCF12, TGFB2, THYN1, TMUB1, TNFSF12-TNFSF13, TNIK, TRIM44, TRIP12, TRMT10C, TSNAX, TSPAN7, TSTD1, TTC33, TTN, TTYH3, UBQLN2, UNC50,
USE1, USP19, USP49, VAPB, WDR43, WDR62, WEE1, YLPM1, ZBTB37, ZNF500, ZNF512, ZNRF1, ZSWIM8, ZW10

Targets supported by HITS-CLIP, PAR-CLIP (80):
ARHGEF25, APC, NUMA1, MID1, MSL1, CLUH, DST, MEX3A, EIF3A, DROSHA, PAFAH1B2, TACC2, LZTS2, ASXL2, CTCF, USP11, PALS1, SF3B3, PSMD1, GRPEL1, SAMD4B, BCLAF1, FLII, SPTAN1, ZFHX3,
ARFGAP2, CCT5, KDM5B, TRAK2, KPNA4, PDCD10, COMMD7, ANXA5, CIC, DHX38, COX10, GTF3C4, CAP1, SRRM2, MIDN, EEF2, SYMPK, CDC42BPB, BCL2L11, BAZ2A, ANKRD40, SF3B1, TP53BP1, CHD2, OS9,
YIPF5, MAP1A, PAF1, P4HB, ZNF106, ZNF830, NOL10, MAP1B, UBR4, WNK1, SF3B2, ZNF609, G3BP2, UCHL3, DUSP7, GEMIN4, PRDM2, SMG1, XRN2, NFIX, PPP1R12B, CBX5, SMG5, MRTFA, TOX4,
LGALSL, PRP4K, MACF1, SRSF5, SLC38A2

Targets supported by HITS-CLIP, qCLASH (2):
JUND, EIF2S2

Targets supported by Luciferase Reporter Assay (2):
FOSL1 FGFR1

Targets supported by Luciferase Reporter Assay, PAR-CLIP (1):
GPC1

Targets supported by PAR-CLIP (1411):
PI4KB, TPT1, PDE7A, CHCHD10, SACS, COPG1, ADGRL1, WRAP73, CFAP298, DDX18, CLU, PALLD, ARHGAP29, MCM7, TCOF1, SON, RPL5, C3, LAMA5, RPN1, METTL9, PELP1, TMPRSS2, TBX18, SBNO1,
WBP2, SAR1A, SERPINH1, DCBLD2, NT5DC3, KLHL9, SUB1, TLN1, ELFN2, AQR, LIF, DAG1, RAD1, VCL, RPS9, NDE1, SLC25A3, PABIR2, CDC123, HMGXB4, DYNC1H1, H1-4, RNF166, KRT7, OTUD5,
SOX12, TSC22D2, PGK1, MDC1, ARHGAP35, PTPN18, CLEC16A, USP1, UBAP2L, SMAD4, PACSIN2, PTMS, G3BP1, HSP90AA1, ZNF146, SEZ6L2, UBB, PPT1, PTPN1, ASH1L, PHF6, MRPL58, ILF3, TBX19, MTCL2,
LRP5, NBAS, PLCD3, SLC6A6, KDM5C, KMT2A, RNF113A, STX18, SMNDC1, SAV1, NXF1, ZC3HC1, ESRRA, FLNB, EXPH5, ASB8, ABLIM1, TAF5, TMCO1, TMED10, HIC2, TARBP2, RPL26, MFAP1, CRTC2,
TAOK1, CSNK1G1, JAG2, MT-ND4, F2RL1, CDC42SE1, NDC80, RHBDF2, WDFY3, ZNF654, DYNC2I2, TANC2, MYCBP2, REXO1, CNST, CHEK1, MED13L, KAT6B, ZNF148, ENSG00000173867, CDC27, PRKAA1, PPP5C, PHLDA3, RNF44,
RHBDD3, IGF2BP3, ARPC2, LRFN1, ELP3, NUFIP2, MYOF, SMPDL3A, POMGNT1, GNAI2, UBE2I, DHX34, SLU7, HARS2, MARCKSL1, ANKRD49, NUP155, LDHB, TCF3, NFKBIA, PPIG, SYPL1, BTN2A1, UBXN8, SPTBN1,
FHOD3, STAG1, MTF1, NUP62, ASXL1, SMARCD1, PNPLA6, SUPT16H, BRD8, ATMIN, USP21, MAGI1, ABCA12, ADD1, OSBP, ZNF462, PIEZO1, HUWE1, GOLPH3, ESCO1, ITPKC, BTBD2, NRIP1, MED25, CCNB1,
ARIH1, RFC5, RNF169, ZBED11, UXT, INTS1, CEP170B, MAZ, SUDS3, NRBP1, FAT1, VPS25, TBX20, ADNP, FAM53C, YTHDF3, H2BC26, CANX, BIRC6, IRX4, RBBP6, GLG1, ETF1, AKT2, DDX23,
FBL, ATP6V1A, STK24, SLC7A1, RPL13A, TRIB1, RABGEF1, PAPSS1, RPL38, CCDC12, LONP1, CCDC71L, ZRSR2, ADCY9, AFF4, WASF2, C2CD2L, DCTN5, PYGL, TMOD3, BIVM-ERCC5, TMEM184B, ASAP2, C11orf58, NIPBL,
PNN, SETD5, FAM193B, HIST2H2AA4, SSR4, CELSR2, ARPC4, NAXE, VEZT, PXN, HSPA4, TINAGL1, NFKB2, BAG3, ATG7, SRSF3, IGSF3, SUPT6H, PTPRS, PDCD6IP, ME1, PCNP, ACOX1, PPP1R15A, WDR73,
RPLP2, IRF2BP2, KPNB1, OGFRL1, TMEM127, MMGT1, LMNB2, H2BC13, UBR5, TRA2B, HIPK2, KCTD21, CRCP, ARMC1, GRIPAP1, SF3A1, ZNF503, PRR14L, PTK2, CREBBP, CNOT1, LIMA1, ANO1, ENO1, MMP24OS,
FEM1B, NCKAP1, TRIO, JARID2, DDB2, SGTA, CCDC124, PCSK7, YWHAG, PPP4R2, MBTPS2, FAM120A, PFN1, ING5, HEXIM1, RRN3, PSMB5, ERO1A, NUP98, HSBP1, ZMYND11, MALSU1, MAU2, IFT54, SIPA1L3,
TXNDC5, TXNDC12, AP3D1, TYMS, GRK2, PTCH1, CSTF1, VTI1B, DHX33, ATP6V1G1, LRRC41, ALMS1, RAVER1, HP1BP3, ZC3H13, CDC34, LMNB1, NBR1, BIRC5, TMEM64, DDX51, MYH9, F11R, RFC1, TENT5A,
RSBN1L, PDXK, ATAD2B, ADM2, CSRNP2, MROH6, RAPGEF1, THOC6, ABCF2, CLASP2, EXOC7, WDR1, UMPS, RTN4RL2, USP7, CELSR3, H2BC4, RMND5A, KLC2, HEATR6, ANAPC5, N4BP3, XRN1, DGKH, KCTD20,
EPS8, ENSG00000204422, ZNF721, ELAVL1, AMMECR1L, SENP5, AKAP9, RBBP5, PHF3, MAP2K1, SRF, ATP2A2, TMSB10, PSMD12, TMEM140, RAD23B, AP2B1, KLHDC2, HGS, LATS1, DSP, SETD6, TSHZ1, PAGR1, CYB5R1,
ARID1A, PRDM16, UPF1, EPS15, FEN1, SMG6, ATP1A1, MKI67, FAM219A, MCM2, EIF3L, MCRS1, ATP8B1, ERGIC3, APEX2, PPP4R3B, LEO1, CCDC88A, FOXJ3, KIFBP, LTN1, SMAD3, CHMP5, LPP, SAP18,
TUBA1B, IQSEC2, DCAF6, AKAP13, SMARCA4, RPL11, SMC4, SIN3A, TFR2, ZNF451, H1-0, EMC1, ANKRD52, KDELR2, IKZF4, FBXL14, TPI1, BMS1, STAG2, HNRNPUL1, LSM3, SBNO2, WDR11, TOP1, ZNF22,
CASZ1, CDC6, ZNF217, AFDN, ANKRD17, ATG14, INPP4B, BRWD3, GTF3C2, AKAP10, HSPA5, IARS1, BLTP3A, NCOR2, ZNF703, CSNK1D, FGFRL1, NCBP3, TIGD7, CDC73, UBR3, DHX30, H2AC17, ETV6, STAM,
MANBAL, CFLAR, ACSL4, RPL6, DHX15, GSE1, POR, IFT57, GLS, SLC41A1, PCNX1, MDN1, SAMD1, ABL2, SEPTIN9, YARS2, ADD2, C9orf78, CENPF, ZMIZ2, UNC5B, ELOF1, DOCK4, NUMB, PPP3R1,
CAND1, BCOR, DICER1, TJP2, GALNT11, FAM120C, NOTCH1, WSB2, VPS4A, AASDHPPT, RUNX1, UBA1, LASP1, IGF1R, LRP8, SNRPA, ARMC5, APP, SACK1D, NCOA6, RPA1, HMGCR, CHD3, EI24, STX3,
LOC128125816, NUFIP1, VCPIP1, FYCO1, FAM107B, CHMP3, SEPTIN2, MAP3K6, ATP13A2, PPM1G, GNB2, SRCAP, RNF213, TWNK, LMNA, YY1, KIAA0513, MPRIP, ADAR, KMT2D, CDK19, SYF2, TNRC18, COX5B, FH,
KMT2B, DDX17, INTS3, CALR, NFE2L2, VRK3, TAPBP, CNOT6, ADNP2, BTBD6, NFAT5, KLHL11, MED13, FZD8, PABPC1, PCLAF, KIT, CCT3, RREB1, IBTK, NHERF1, ODF2, NAIF1, UHMK1, SIK3,
LMTK2, CSNK1A1, BRCA1, OAS3, NUP188, PPIB, GPS2, SEPTIN7, MLXIP, ANLN, HSP90AB1, NMT1, PHRF1, TMEM181, PPP4C, TOP2B, SMG7, HNRNPLL, TUBB, MTRNR2L5, SCD, MEPCE, ACTN4, UBAP2, XRCC5,
ZNF385A, NUCLEOLIN, FYTTD1, NABP2, AGPAT1, NOLC1, DBF4, RNF111, GALNT1, FNDC3B, AHNAK2, AP1M2, CDK12, FMNL2, ZDHHC5, IRS2, EEF1A2, RNF11, UBALD2, MLEC, SDHAF2, ARHGAP18, RNF138, PDCL, SRSF8,
SOX9, TSC22D3, SRSF6, PPIP5K2, SOCS6, SLC25A36, HOXA3, ADRM1, ZBTB40, ASCC3, CYP51A1, PNO1, MAPRE1, GTF2B, GOLGA7, KAT7, TCP1, GNAS, XRCC6, ZNF318, USP39, ZNF638, TJP1, SYNCRIP, H2BC5,
PHAF1, AKAP8L, KLHDC3, HOXC10, MON1B, PCBP4, HIF1A, BRPF3, VBP1, PABPC3, SLC52A1, ZBTB39, YWHAB, REV3L, LAMTOR4, FOXK2, SP1, HLA-E, ODC1, ATF2, DNAJA1, YARS1, PRRC2B, ELOVL6, USP15,
TTC9C, AP1B1, PPP1R37, HNRNPM, RASA3, TSPAN33, UBQLN1, SEL1L3, PALM2AKAP2, SMARCE1, CNOT9, SCAF1, DMXL2, FTSJ3, CDC25A, UBA2, AMOTL1, ZC3H14, VPS4B, METTL25B, TAB2, THRAP3, PKN2, ACTG1, UPF3B,
RNF25, TNFRSF12A, PIKFYVE, GNL2, ALDH4A1, PFKFB2, EDC4, LRRC8D, PCNT, GON4L, THOC5, SRM, ZNF526, SLC12A7, AGAP1, PTPRA, PSMC5, SART3, CYC1, RBM42, CDYL, CHD8, FSCN1, CDV3, GTF3C5,
GPATCH2, STAU1, PARD6B, EIF4G2, ZP3, MGAT5B, KRT18, CANT1, ZSWIM6, UBXN4, CAVIN1, CYTH3, HM13, GSK3B, KDM3B, EIF3B, SS18, ATXN7L3, UNC13B, AP2S1, CSNK1E, TNRC6A, KIF20A, CHD9, RBM25,
TMEM41A, SREBF1, PCF11, STIM2, TMED5, MYL6, SEC24C, GRIN2B, PRDM4, ZNF518B, TFIP11, KCNV1, TMEM132A, SMARCC2, PTMA, CLDN4, DYNC1LI2, NCOA3, EMG1, SINHCAF, EIF1AX, ENTPD6, REPIN1, TAGLN2, COPZ1,
TPM3, PFKFB3, PRDM10, UBE2E1, ARL5B, COPB1, MTIF2, RSRC2, DDX3X, SPRY4, CBX1, PTPN11, DDX5, NELFB, CCT8, CDK9, NSFL1C, TRIB3, ZNF428, FTO, ACAT1, SYS1, SF3B6, TMED2, ZNF45,
CCND2, LARP4B, TPR, RBM4, ZBTB7A, SRSF2, MARCKS, ATP6V1F, DNAJA3, C1orf52, NOTCH2, EP300, WRNIP1, AKT1S1, CRTAP, PLD3, PDIA6, BUD31, ZNF696, PML, SIX4, TET1, DKK1, RAPH1, DNTTIP2,
POU2F1, PHF20, NUP153, RBM27, CAMSAP1, NDUFS4, SPATA2, PRKCSH, HDGFL2, INSIG1, GIGYF2, TUBGCP3, PKP2, KCTD3, VCP, PDP1, ORC1, KRAS, LIPG, ZBTB38, SHC1, NFE2L1, FERMT1, MNT, RING1,
UBE3C, RHOA, SSRP1, URGCP, TJP3, DYRK1A, MAPKAP1, PSMA4, HIVEP3, UPF2, SRPRA, PPIL3, NCKAP5L, OGDH, BCAR1, EEF2K, KLF10, CHD6, PDCD2, TIAL1, CTDNEP1, SLC4A7, PGM3, PSAP, IDI1,
DOT1L, SLC7A5, SMOX, IGF2, AMDHD2, HOXA9, MLLT1, AR, TMEM9, FLNA, ETNK1, TAF10, EIF3G, DAPK2, EPAS1, SLC39A10, TOR1AIP1, BRF1, POMK, TGM2, SETD1B, R3HDM2, USF2, HOXB6, NCOA4,
ABHD10, B4GALT2, NUP160, CTBP1, DDX39B, KHSRP, SYT1, CYB5B, VPS72, ACVR2B, CCDC47, NDUFS2, HNRNPDL, GPATCH8, CYTH2, TMEM259, PA2G4, ENSG00000285253, STXBP1, ATL3, LRRN1, FRYL, ITSN1, RPL30, ACIN1,
RC3H2, BICD2, HDLBP, KCNH6, SLC39A14, KAT6A, RRS1, H2BC7, RNF4, COX4I1, MRPL20, ZC3H4, DCP1B, COLEC12, ARF6, CAPN2, CDC37, LMAN1, BCL9L, STX2, IER5L, ADGRA2, CNOT12, RLIM, CALM3,
TUBB2A, DNAJB1, CMBL, SEPHS1, SH3KBP1, PRPF19, PAXIP1, RCE1, WWC1, COASY, KLC1, YOD1, PTPN9, ERVK3-1, IFRD1, USP34, RBM33, SRSF1, ZNF639, H3C10, SHMT2, IFNAR1, COL12A1, ZMYM2, GOLGA4,
ZNF16, FERMT2, UBE2Q1, ZNF114, PDZD8, C19orf44, KBTBD6, PIP5K1A, COL4A5, ID3, RPL14, PLOD1, TERF2, SLC16A9, DDR1, CLTB, SRSF7, SMC2, BCL2L13, STMN1, KATNA1, ATXN2L, ATG9A, BLTP1, CCNE2,
DNMBP, RAB25, CCDC22, CLMN, CXXC1, MTSS2, CUTC, TOP2A, SERTAD2, PES1, DPH1, PSMB3, NR6A1, SEMA4B, SF1, RIPOR1, SLC39A1, NUP210, KHDC4, CHD1L, MGA, RAB11FIP1, FAF1, ARIH2, NDUFAF4,
ZCCHC3, EZR, FARSA, RFX1, CDR2L, GPAT3, DIAPH1, PSMC2, PTPRJ, TAF13, FASTKD4, CASC3, ASTE1, ENSG00000282988, ZC3H7B, BOD1L1, URB2, POLD1, MYC, AKIRIN1, FKBP10, NLK, AMER1, SNX17, ZNF207,
UBN1, DNAAF2, PLXND1, TUBA1C, PPIA, PLXNA1, TRMT10A, HTRA2, SUN2, AJUBA, RNF220, ARF3, TMEM145, KIF1B, PKP4, TOMM70, SIPA1L2, UBC, ZRANB2, MYO1C, ATP5F1B, ATN1, TXLNA, SSH1, TEAD3,
WIPF2, SPINDOC, TRIM28, NTN1, CHP1, HACL1, CLPTM1, BRD4, KPNA2, COX8A, SETX, ZNF281, ARHGDIA, PDE12, TNRC6C, GBA2, SETD2, SSB, WDR81, KDM6B, TNPO2, ARHGEF2, PTDSS1, EED, TTLL12,
TAF7, EEF1G, EXOC3L1, ARHGAP32, RBM28, RPL3, SNRNP70, HNRNPA1, ERC1, SLC44A2, LRRC47, DMTN, TMEM50B, ITGB1, JAK1, TBR1, FMR1, ZBTB3, ANXA7, AKR1A1, SURF4, ANKLE2, DDX6, RAD52, TNS3,
ZWILCH, MLLT6, NUP93, ATOSB, RNF31, POLR2A, MYBL2, APAF1, IDH3B, BCORL1, BCAR3, CHERP, MBOAT2, PMS1, TRIM8, BRD2, NAA25, DNMT1, LSR, TM2D2, SNU13, CCP110, ATF6, S100A11, GNPTAB,
MAP7D1, DPYSL2, KIF22, RABGGTA, ALAS1, HECTD1, ZNF680, ZCRB1, SOCS7, CBX3, TENT2, EDEM3, UBTF, CCT4, IRS1, CWC15, SYNJ2, CCAR2, CLTC, ETV5, STT3A, AHNAK, NHSL3, TOB2, TRPC4AP,
QRICH1, PPP2R1A, HROB, PRPF8, PTBP1, TRIM33, CPSF7, PRR12, FKBP4, TTC3, PLEC, MTHFD1L, DPF2, SLC38A1, GET3, CCNT1, RPL37A, GBF1, MRFAP1, ZFP64, LPCAT3, MED12, RBM14, CCDC71, CD68,
MCM3, SZRD1, NUCB1, THUMPD3, PHB2, FEM1A, SUPT5H, NMT2, SPIRE1, EIF3I, PPP1CA, HSPH1, STK35, NFIC, PKM, PANK3, SCNN1A, NUP58, LTV1, TBC1D23, ZBTB7B, CHMP1B, NEXN, C1orf122, NPLOC4,
AMD1, MATR3, POLR3C, HNRNPH1, ADCY3, POGK, HNRNPL, SUCLA2, PTBP3, CELF1, MDH2, PSME2, AP2M1, HDAC3, GTF2F1, FXR1, RBM10, MT-CYB, NDUFC2, DENND1B, DUSP16, TNPO1, LUZP1, PSMC3IP, RIC1,
TAOK2, NF1, RBM5, ILK, TEAD1, EIF3E, ZFP36L1, GAPVD1, PMPCA, CCT6A, OSER1, NQO1, OTX1, HSP90B1, ETNK2, MRPS33, ATG16L1, MECP2, EFNA1, BSN, H2BC8, PRRC2C, DNAJC16, PARS2, ERAL1,
FHIP1B, PUS3, LCOR, UBE4A, RBM19, MBD6, STIP1, STX12, DHCR24, SLC25A5, PTPN14, EXT1, HIVEP2, LARP1, BPNT2, ZMIZ1, TRAPPC10, PSMD3, HNRNPC, PLEKHA1, CRAMP1, PHLDB2, GRIN2D, COL1A1, COMMD10,
MARS1, CLSTN1, YTHDC1, MAGI3, PRPF38A, H2BC21, NACC1, RALY, BPTF, MET, ACTB, PTPRF, SFT2D2, AP2A1, SRSF11, MAPKAPK2, PTGFRN, B4GALT3, FASN, PRCC, EPRS1, ZNF3, PRRC2A, CCN1, ATP6V1E1,
SEC13, TGFA, ABHD2, RPP40, NOP2, HSPG2, CUL1, PSMC4, MAPK6, NECTIN1, LCP1, NEK2, SIPA1L1, TPM2, TUBB4B, HCFC1, COX6A1, JADE2, GTF3C6, EIF4G1, PPFIA1, SACK1G, POLR2M, MAN1B1, ZBTB1,
DNAJB12, POC5, TNIP1, EMC8, CKAP5, ENAH, DAB2IP, DUSP5, AATF, TEX264, AXL, NKX3-1, ZFHX4, SLC2A1, LSM6, POGZ, NAA20, FOXK1, RUSC2, RPL4, AGRN, ACTN1, TMEM245, DNAJC22, IL17RB,
TACC3, DNHD1, SAT1, PFKFB4, ZNF335, ASPH, PSMB6, RNF40, EWSR1, PSMC3, VARS2, RBM26, SAMD4A, CST3, PHPT1, MANF, PLCB3, PAMR1, SPEN, CDC42, FXR2, ZC3H15, ZNF513, H2BC15, SH3GLB1,
NUTF2, SPTY2D1, SCRIB, AMOTL2, NRAS, LUC7L3, BCL9, EP400, SCAF4, RPS13, SDF4, ZNF292, SREBF2, MKRN2, H2AC11, HMGCS1, RTN3, WASHC5, SMPD1, ALG11, GFI1, ZFP36L2, TESK1, RAD23A, ACAP2,
PALM, PGBD5, NUP205, ZC3H12C, GPR108, EGLN3, DNM1, BCL7C, ZBTB33, IER3IP1, KIF1C

Targets supported by PAR-CLIP, qCLASH (4):
- SRGAP1 (SLIT-ROBO Rho GTPase activating protein 1)
- EIF5 (eukaryotic translation initiation factor 5)
- MT-ND5 (mitochondrially encoded NADH dehydrogenase 5)
- AKAP12 (A-kinase anchoring protein 12)

Targets supported by qCLASH (10):
AEBP2 BICC1 BLMH DEK FUCA1 PEDS1-UBE2V1 POLR2D RNF20 RPS23 SEC24D
